chronic pancreatitis
Mus musculus, Rat Genome Database disease ontology annotations

A pancreatitis that is characterized by long-term inflamation of the pancreas.

Identifier: DOID:0051065
Parent terms: is a pancreatitis
Child terms with annotated genes: autoimmune pancreatitis (2); Tropical Calcific Pancreatitis (1); Calcific Pancreatitis (2); Chronic Experimental Pancreatitis (8); Hereditary Pancreatitis (9)
Evidence codes: IAGP association of genotype and phenotype; IEP expression pattern; ISO sequence orthology

Genes annotated directly (27):
- Ager (advanced glycosylation end product-specific receptor): ISO PMID:31870801
- Rnf2 (ring finger protein 2): ISO PMID:19585519
- Cel (carboxyl ester lipase): ISO from CTD PMID:25774637
- Apoa4 (apolipoprotein A-IV): ISO PMID:11555832
- Ifng (interferon gamma): disease progression, ISO PMID:11345142
- Prss1 (serine protease 1 (trypsin 1)): ISO from CTD PMID:18206817; ISO PMID:22427236
- Col1a1 (collagen, type I, alpha 1): treatment, ISO PMID:21926544
- Bmi1 (Bmi1 proto-oncogene, polycomb ring finger): IEP PMID:19585519; ISO PMID:19585519
- Ngfr (nerve growth factor receptor (TNFR superfamily, member 16)): ISO PMID:12741461
- Jag1 (jagged 1): ISO PMID:17114010
- Cygb (cytoglobin): ISO PMID:14647402
- Ngf (nerve growth factor): ISO PMID:16098667
- Cpa1 (carboxypeptidase A1, pancreatic): ISO from CTD PMID:23955596
- Ca2 (carbonic anhydrase 2): ISO PMID:12806141
- Bad (BCL2-associated agonist of cell death): severity, ISO PMID:22549003
- Spink1 (serine peptidase inhibitor, Kazal type 1): ISO from ClinVar PMID:10691414; ISO PMID:10835640; ISO from CTD PMID:18206817; 1 more
- Cftr (CF transmembrane conductance regulator): ISO from CTD PMID:18206817; ISO PMID:22427236; ISO from ClinVar PMID:25741868
- Dll1 (delta like canonical Notch ligand 1): ISO PMID:17114010
- Ca1 (carbonic anhydrase 1): ISO PMID:12806141
- Ctrc (chymotrypsin C): ISO from CTD PMID:18059268; ISO from ClinVar PMID:18172691 | susceptibility, ISO PMID:22427236
- Prss3b (serine protease 3B): IAGP from MouseDO
- Polr3a (polymerase (RNA) III (DNA directed) polypeptide A): ISO from ClinVar PMID:25741868
- Prss2 (serine protease 2): ISO from CTD PMID:16699518
- Reg1 (regenerating islet-derived 1): ISO PMID:12764608
- Reg3b (regenerating islet-derived 3 beta): ISO PMID:12764608 | treatment, ISO PMID:10505754
- Dmd (dystrophin, muscular dystrophy): ISO from ClinVar PMID:16770791
- Pthlh (parathyroid hormone-like peptide): ISO from CTD PMID:25035110

Further genes annotated to more specific terms (11):
Bmp15, Cbs, Gli1, H2-Ab1, Il1b, Nqo1, Ptch1, Sar1b, Smo, Tgfb1, Try10
